Organism: Escherichia coli K-12
Source: Gene Ontology annotations
Aspect: biological process
Evidence codes: IBA biological aspect of ancestor; IEA electronic annotation

Genes annotated directly (3):
- bcsA: involved in, IBA
- bcsC: involved in, IEA
- opgH (osmoregulated periplasmic glucans biosynthesis protein H): involved in, IBA

Further genes annotated to more specific terms (1):
- yhjR (PF10945 family protein YhjR)

GO term: cellulose biosynthetic process
The chemical reactions and pathways resulting in the formation of cellulose, a linear beta1-4 glucan of molecular mass 50-400 kDa with the pyranose units in the -4C1 conformation.
Identifier: GO:0030244
Synonyms: cellulose anabolism; cellulose biosynthesis; cellulose formation; cellulose synthesis
Parent terms: is a cellulose metabolic process; is a beta-glucan biosynthetic process
Child terms with annotated genes: bacterial cellulose biosynthetic process (2)
